# PD226510

Organism: Homo sapiens
Source: Probes & Drugs

Targets (13):
- GAA (alpha glucosidase): biochemical pActivity 5.55
- FBXO3 (F-box protein 3): biochemical pActivity 4.8
- L3MBTL1 (L3MBTL histone methyl-lysine binding protein 1): biochemical pActivity 4.75
- ALDH1A1 (aldehyde dehydrogenase 1 family member A1): biochemical pActivity 4.6
- CASP6 (caspase 6): biochemical pActivity 4.56
- TGR: biochemical pActivity 4.55
- AMPC: biochemical pActivity 4.0
- KMT2A (lysine methyltransferase 2A): biochemical pActivity 4.4
- CAWG_05553: cellular pActivity 5.32
- FFP: biochemical pActivity 5.5
- POLB (DNA polymerase beta): biochemical pActivity 5.75
- MEN1 (menin 1): biochemical pActivity 4.4
- MAPT (microtubule associated protein tau): biochemical pActivity 4.97
